Organism: Homo sapiens
Source: miEAA, GO Annotations indirect mature

microRNAs (1):
hsa-miR-26b-5p

microRNA set: D-ribulokinase activity (GO:0019150)
